Organism: Homo sapiens
Source: miEAA, miRTarBase mature

microRNAs (8):
hsa-miR-5047 hsa-miR-4282 hsa-miR-3613-3p hsa-miR-1301-3p hsa-miR-7156-3p hsa-miR-4691-3p hsa-miR-197-3p hsa-miR-6841-3p

microRNA set: SPIDR
